Kinase: TrkB/NTRK2
Species: Homo sapiens
Database: PTMsigDB
Category: kinase substrate sites curated by PhosphoSitePlus

Substrates and sites (3):
- KCNA3 (potassium voltage-gated channel subfamily A member 3): Y499; Y161; Y162; Y163
- NTRK2 (neurotrophic receptor tyrosine kinase 2): Y516
- SHC3 (SHC adaptor protein 3): Y218; Y256; Y301; Y257; Y283; Y219
